Organism: Homo sapiens
Source: ChEA3, GTEx co-expression library
Content: the 300 genes whose expression follows the factor's most closely across GTEx samples

Co-expressed genes (300):
CAVIN1 REM1 SLC12A4 RBPMS TINAGL1 CRTC3 RBMS3 RRAS LZTS2 CRTAP SNX9 HSPG2 TTC28 MARVELD1 SOD3 ARHGEF17 TMEM109 CCDC102A LHFPL6 PDGFRB LAMB2 SYDE1 WWTR1 CD34 ISLR
SETBP1 AOC3 KANK2 MYO1C DDAH2 EBF1 CCDC50 COL4A2 TGFB1I1 FERMT2 PDE5A RAI2 EVC2 SLIT3 TNFSF12 BMPR1A CAV2 C1QTNF5 TNS2 EHD2 ESAM MAP7D3 ESYT2 CALHM2 LDLRAD2
COL15A1 ECM2 KCTD10 ITIH5 ADAMTS9-AS2 PEAR1 KIF7 CYBRD1 RSU1 MMRN2 ERG GJA4 ACTA2-AS1 PCDHB7 COPZ2 SELENOM LTBP3 C1QTNF7 ATF7 PABPC4L CLCN3 ANO6 LIMS2 MSRB3 GSN
WTIP TLN1 POGLUT3 ATL3 GINM1 RAB34 DVL3 BCAM ITGA7 FOXP1 YAP1 MYL6 PLSCR4 MICA ARHGAP6 MRGPRF SERPING1 MRGPRF-AS1 ILK LATS2 GLT8D2 FBXL7 CASP12 SETMAR ADAMTS10
CSPG4 ACKR3 SLC29A1 OLFML1 C1QTNF2 ARHGAP1 NACC1 EIPR1 PTGIS NFATC4 EFEMP2 LMOD1 TIMP2 PPP1R12A FGFR1 TSPAN4 ESD PKD2 PAWR MXRA7 OLFML2B DIPK2B CYB5R3 RIMKLB DORIP1
FARSA MINDY4 CAVIN3 RYK SCARF2 CALD1 MCAM SNTB2 LPP LINC02202 CD151 FGD5 HIPK3 EBF3 LRP5 NOTCH3 PLAC9 ZBTB8A PLEKHB2 ANGPTL2 ABL1 PODN TEAD2 BLOC1S2 GLIS2
UTRN FTX RNF217 PML BRI3BP PAFAH1B3 SORBS3 COL18A1 TBX2-AS1 PLPP1 ROCK1 MYL9 CHRDL1 TMEM200B ITGA9 ECSCR DCHS1 ADCY4 ANGPTL1 RASL12 ZNF354B HDAC7 PCDHB12 RHOJ EPHA3
SNX33 PARD3B ZFHX3 TMEM9B CZIB EPS8 GARRE1 SH3D19 GRK5 CPXM2 SDC2 GNG11 TNRC18 SESTD1 ARHGAP29 LINC00028 FILIP1L NFIB NFIA MLST8 DNAJC7 DNAJC5 DENND6A TNS1 MAFK
NR2F2 PXDC1 IGFBP7 NR2F2-AS1 FLNA AFAP1 COL8A2 TNXB PLS3 GSK3B LEPROT ARPC5L DIAPH2 TCF7L2 PEX11B COL4A2-AS1 ARHGAP10 A4GALT PCDHB9 INIP ADAMTSL3 SIX5 PARVA HID1-AS1 TGFBR2
NPR1 ITGA1 ITGB5 VCL CREB3L2 THBS3 MYCT1 TIE1 SMTN CALHM5 EVA1C TACC1 TRUB2 SOS1 PDLIM7 TIMP3 SETD1B CD81 OSBPL5 MFAP4 RTL8B SENP6 STK3 LAMA5 SCMH1
HECTD2 RBMS1 SRF UBE2Q2P1 FGF13-AS1 GUCY1A1 CPED1 MYADM FBXL3 PPIC PCSK7 TRIOBP COL14A1 EOGT AGPAT3 RHBDF1 SPRY1 NPHP3 SOX13 RNF180 MBNL1 LETR1 CLIC4 CLEC14A ID3
SEPTIN10 CAV1 ACOT8 MEOX2 SMAD4 COL4A1 LCMT1 SPATA2 SMAD9 PDZRN3 C1S CC2D2A CINP CYTH3 LRRN4CL TMEM255B RBMS2 ANO1 SFXN1 VGLL4 VEGFB MXRA8 COL6A2 MYOCD BOC

Transcription factor: TCF7L1 (transcription factor 7 like 1)
